# IQGAP1

Organism: Homo sapiens
Source: miEAA, NPInter mature

microRNAs (54):
hsa-miR-103a-2-5p, hsa-miR-324-3p, hsa-miR-487a-3p, hsa-miR-526b-3p, hsa-miR-449a, hsa-miR-135a-3p, hsa-miR-449b-3p, hsa-miR-643, hsa-miR-27a-3p, hsa-miR-5590-3p, hsa-miR-374b-3p, hsa-miR-2053, hsa-miR-664a-3p, hsa-miR-519d-3p, hsa-miR-515-3p, hsa-miR-34c-5p, hsa-miR-429, hsa-miR-3139, hsa-miR-519e-3p, hsa-miR-425-3p, hsa-miR-3149, hsa-miR-34a-3p, hsa-miR-2115-3p, hsa-miR-155-3p, hsa-miR-186-3p,
hsa-miR-93-3p, hsa-miR-200b-5p, hsa-miR-493-5p, hsa-miR-135b-5p, hsa-miR-549a-3p, hsa-miR-376b-3p, hsa-miR-376a-3p, hsa-miR-137-3p, hsa-miR-4276, hsa-miR-506-3p, hsa-miR-106b-3p, hsa-miR-340-5p, hsa-miR-6835-3p, hsa-miR-374a-3p, hsa-miR-142-3p, hsa-miR-28-3p, hsa-miR-297, hsa-miR-154-3p, hsa-miR-372-3p, hsa-miR-200c-3p, hsa-miR-106a-3p, hsa-miR-20b-3p, hsa-miR-616-3p, hsa-miR-708-3p, hsa-miR-603,
hsa-miR-493-3p, hsa-miR-147b-3p, hsa-miR-586, hsa-miR-373-3p
